Organism: Homo sapiens
Source: Harmonizome dataset GO Cellular Component Annotations
Set type: cellular component
Association: gene-cellular component associations from curated gene annotations
Measurement: association by literature curation

Genes (10):
- RSF1 (remodeling and spacing factor 1)
- SMARCA5 (SNF2 related chromatin remodeling ATPase 5)
- HMGXB4 (HMG-box containing 4)
- RBBP4 (RB binding protein 4, chromatin remodeling factor)
- CHRAC1 (chromatin accessibility complex subunit 1)
- SMARCA1 (SNF2 related chromatin remodeling ATPase 1)
- BPTF (bromodomain PHD finger transcription factor)
- BACC1 (BPTF associated chromatin complex component 1)
- BAZ1A (bromodomain adjacent to zinc finger domain 1A)
- CECR2 (CECR2 histone acetyl-lysine reader)

Gene set: iswi-type complex
Any nuclear protein complex that contains an ATPase subunit of the imitation switch (ISWI) family. ISWI ATPases are involved in assembling chromatin and in sliding and spacing nucleosomes to regulate transcription of nuclear RNA polymerases I, II, and III and also DNA replication, recombination and repair. (Gene Ontology, GO_0031010)
Link: http://amigo.geneontology.org/amigo/term/GO:0031010
